# RAG2 (recombination activating 2) (part 1 of 6)

Organism: Homo sapiens
Source: GTRD 20.06
Method: at least one ChIP-seq meta-cluster of the factor in the promoter, -1000 to +100 bp from the transcription start site

Bound genes (16235):
A1BG, A1BG-AS1, AAAS, AACS, AADAT, AAGAB, AAK1, AAMDC, AAMP, AANAT, AAR2, AARD, AARS1, AARS2, AARSD1, AASDH, AASS, AATF, ABALON, ABAT, ABCA1, ABCA11P, ABCA13, ABCA15P, ABCA17P,
ABCA3, ABCA4, ABCA5, ABCA7, ABCB10, ABCB6, ABCB7, ABCB8, ABCB9, ABCC1, ABCC10, ABCC11, ABCC13, ABCC4, ABCC5, ABCC5-AS1, ABCD1, ABCD3, ABCD4, ABCE1, ABCF1, ABCF2, ABCF3, ABCG1, ABCG2,
ABCG4, ABHD1, ABHD10, ABHD11, ABHD12, ABHD13, ABHD14A, ABHD14A-ACY1, ABHD14B, ABHD15, ABHD16A, ABHD17A, ABHD17B, ABHD17C, ABHD18, ABHD2, ABHD3, ABHD5, ABHD6, ABHD8, ABI1, ABI2, ABI3, ABITRAM, ABL1,
ABL2, ABLIM1, ABLIM2, ABLIM3, ABO, ABR, ABRAXAS1, ABRAXAS2, ABT1, ABTB1, ABTB2, ABTB3, AC000403.1, AC001226.1, AC002094.4, AC002310.2, AC002310.4, AC002368.1, AC002456.1, AC002470.1, AC003102.1, AC003991.1, AC004156.1, AC004263.1, AC004466.2,
AC004771.3, AC004771.4, AC004803.1, AC004825.2, AC004895.1, AC004908.2, AC005082.1, AC005225.2, AC005229.4, AC005288.1, AC005332.1, AC005332.4, AC005342.1, AC005381.1, AC005394.1, AC005523.1, AC005540.1, AC005562.1, AC005614.1, AC005618.1, AC005625.1, AC005696.1, AC005759.1, AC005779.2, AC005785.1,
AC005786.2, AC005920.1, AC005944.1, AC005972.1, AC005972.3, AC006026.3, AC006115.1, AC006116.9, AC006213.2, AC006238.1, AC006299.1, AC006449.2, AC006449.6, AC006483.2, AC006511.4, AC006960.3, AC007029.1, AC007036.3, AC007100.1, AC007250.1, AC007389.5, AC007405.3, AC007493.2, AC007563.2, AC007601.2,
AC007637.1, AC007656.2, AC007663.3, AC007686.3, AC007780.1, AC007834.1, AC007881.3, AC007950.2, AC008115.1, AC008115.3, AC008403.3, AC008438.2, AC008443.4, AC008494.3, AC008543.5, AC008572.1, AC008622.2, AC008655.2, AC008659.1, AC008667.3, AC008667.4, AC008686.1, AC008734.2, AC008735.2, AC008738.1,
AC008750.5, AC008763.1, AC008764.6, AC008764.7, AC008875.1, AC008897.2, AC009086.2, AC009118.2, AC009126.1, AC009133.2, AC009133.4, AC009163.7, AC009309.1, AC009403.2, AC009487.1, AC009487.3, AC009495.3, AC009560.1, AC009570.1, AC009720.1, AC009812.1, AC009831.1, AC009902.3, AC009961.1, AC010198.1,
AC010205.1, AC010271.2, AC010319.3, AC010319.5, AC010320.1, AC010327.5, AC010336.1, AC010487.3, AC010504.1, AC010632.1, AC010654.1, AC010719.1, AC010735.2, AC010761.2, AC010761.5, AC010761.6, AC010913.1, AC010997.5, AC011257.1, AC011374.1, AC011445.2, AC011455.1, AC011466.1, AC011468.5, AC011491.3,
AC011498.1, AC011500.3, AC011509.2, AC011586.1, AC011731.1, AC011747.2, AC011815.1, AC011815.2, AC012150.1, AC012306.2, AC012313.7, AC012313.9, AC012358.3, AC012368.1, AC012414.5, AC012485.1, AC012508.2, AC012615.1, AC013394.1, AC013565.3, AC015712.1, AC015726.2, AC015795.1, AC015802.4, AC015813.1,
AC015813.4, AC015818.2, AC015819.2, AC015849.2, AC015853.2, AC015871.4, AC015911.2, AC015912.3, AC016027.1, AC016257.1, AC016405.2, AC016700.3, AC016735.1, AC016737.2, AC016738.1, AC016773.1, AC016831.1, AC017083.1, AC017100.1, AC017104.3, AC018653.1, AC018653.3, AC018761.2, AC018926.2, AC019131.1,
AC019257.2, AC020558.1, AC020558.2, AC020659.2, AC020743.2, AC020765.2, AC020910.5, AC020922.4, AC020978.4, AC021016.3, AC021188.1, AC021242.3, AC021491.1, AC021549.1, AC022007.1, AC022098.2, AC022098.4, AC022113.1, AC022154.1, AC022182.1, AC022364.1, AC022509.3, AC022706.1, AC022784.3, AC022916.1,
AC023389.1, AC023509.3, AC023790.2, AC024267.6, AC024575.1, AC024651.2, AC024909.1, AC025048.1, AC025162.1, AC025257.1, AC025262.1, AC025283.2, AC025287.2, AC025442.1, AC025580.3, AC025754.1, AC025766.1, AC026124.2, AC026191.1, AC026202.2, AC026202.3, AC026458.2, AC026471.1, AC026691.1, AC026770.1,
AC027031.2, AC027088.1, AC027307.1, AC027644.3, AC027682.4, AC027682.6, AC034102.3, AC034102.6, AC040914.1, AC044849.1, AC048341.2, AC051619.6, AC051619.7, AC051619.8, AC053503.5, AC064801.1, AC064807.3, AC064836.3, AC067750.1, AC067930.1, AC067969.2, AC068025.1, AC068051.1, AC068205.2, AC068389.2,
AC068418.1, AC068473.5, AC068580.1, AC068724.1, AC068790.6, AC068831.6, AC068987.2, AC069148.1, AC069185.1, AC069213.1, AC073046.1, AC073050.1, AC073263.2, AC073314.1, AC073343.2, AC073389.1, AC073508.3, AC073842.2, AC073896.4, AC073957.1, AC074032.1, AC074044.1, AC074050.2, AC074286.1, AC078802.1,
AC078846.1, AC078883.2, AC078929.1, AC079171.1, AC079174.1, AC079305.1, AC079305.3, AC079313.2, AC079336.1, AC079447.1, AC079610.1, AC079612.2, AC079834.2, AC079949.1, AC079949.2, AC080013.5, AC083843.2, AC083880.1, AC084018.2, AC084082.1, AC084125.1, AC084125.3, AC084809.1, AC087164.1, AC087239.1,
AC087276.2, AC087289.2, AC087289.5, AC087388.1, AC087500.2, AC087623.2, AC087752.3, AC090115.1, AC090360.1, AC090527.3, AC090587.2, AC090607.5, AC090617.1, AC090826.2, AC090844.2, AC090922.1, AC090948.2, AC090957.1, AC091045.1, AC091133.3, AC091212.1, AC091271.1, AC091564.2, AC091564.6, AC091965.1,
AC092117.1, AC092119.2, AC092119.3, AC092143.2, AC092279.1, AC092295.1, AC092468.1, AC092535.4, AC092667.1, AC092675.2, AC092720.1, AC092944.1, AC093010.2, AC093152.1, AC093249.2, AC093503.1, AC093512.1, AC093677.2, AC093788.1, AC093904.1, AC096649.1, AC097358.2, AC097639.1, AC097713.1, AC097724.1,
AC098614.1, AC098850.2, AC098934.4, AC099343.2, AC099508.1, AC099524.1, AC099811.5, AC100778.2, AC100778.3, AC100793.2, AC100835.1, AC103591.3, AC103724.3, AC103843.1, AC103952.1, AC104123.1, AC104184.1, AC104187.1, AC104389.5, AC104472.1, AC104506.1, AC104564.2, AC104564.3, AC104564.4, AC104662.2,
AC105020.6, AC105137.2, AC105180.1, AC105265.4, AC105935.1, AC106028.2, AC106739.1, AC106799.1, AC108002.1, AC108488.1, AC108868.2, AC109322.1, AC110285.6, AC110769.2, AC112219.2, AC112220.2, AC112236.2, AC112721.2, AC112907.1, AC112907.3, AC113398.2, AC114271.1, AC114488.3, AC114730.1, AC114737.3,
AC114803.1, AC114956.1, AC114956.3, AC115618.1, AC116021.1, AC116036.2, AC116351.2, AC117394.2, AC118553.1, AC118754.2, AC118755.2, AC119396.1, AC120024.1, AC120114.2, AC120498.9, AC121761.2, AC122710.1, AC123595.2, AC123912.1, AC125494.1, AC125613.1, AC126696.1, AC126763.1, AC126773.6, AC127002.2,
AC127496.5, AC127521.1, AC128687.2, AC128709.1, AC128709.3, AC130343.2, AC131235.3, AC132872.1, AC133550.3, AC133552.5, AC133634.1, AC134043.2, AC134349.1, AC134682.1, AC134772.1, AC135048.3, AC135050.5, AC135178.4, AC135782.3, AC136475.5, AC136475.7, AC137590.2, AC137630.3, AC137834.2, AC138207.4,
AC138466.1, AC138932.2, AC139149.1, AC139530.1, AC142472.1, AC145124.1, AC145207.7, AC145285.3, AC145285.6, AC147067.1, AC211433.2, AC211476.2, AC231533.1, AC233280.1, AC233702.9, AC233976.1, AC233992.3, AC239799.1, AC242426.2, AC242426.3, AC242842.1, AC243547.2, AC243571.2, AC243585.2, AC243829.1,
AC243967.3, AC244453.2, AC245014.3, AC245052.1, AC245140.2, AC254629.1, AC254633.1, ACAA1, ACAA2, ACACA, ACACB, ACAD10, ACAD11, ACAD8, ACAD9, ACADM, ACADS, ACADSB, ACADVL, ACAP1, ACAP2, ACAP3, ACAT1, ACAT2, ACBD3,
ACBD4, ACBD5, ACBD7, ACCS, ACD, ACER2, ACER3, ACHE, ACIN1, ACKR2, ACLY, ACO1, ACO2, ACOT11, ACOT13, ACOT2, ACOT7, ACOT8, ACOT9, ACOX1, ACOX3, ACP1, ACP2, ACP5, ACP6,
ACRBP, ACSBG1, ACSF2, ACSF3, ACSL1, ACSL3, ACSL4, ACSL5, ACSL6, ACSM3, ACSM6, ACSS1, ACSS2, ACTA2, ACTB, ACTG1, ACTG1P25, ACTL6A, ACTMAP, ACTN1, ACTN1-DT, ACTN3, ACTN4, ACTR10, ACTR1A,
ACTR1B, ACTR2, ACTR3, ACTR3B, ACTR3C, ACTR5, ACTR6, ACTR8, ACTRT3, ACVR1, ACVR1B, ACVR1C, ACVR2A, ACVR2B, ACVR2B-AS1, ACY1, ACY3, ACYP1, ACYP2, AD000671.3, ADA, ADA2, ADAD2, ADAD2-AS1, ADAM10,
ADAM11, ADAM15, ADAM17, ADAM19, ADAM22, ADAM9, ADAMTS1, ADAMTS10, ADAMTS17, ADAMTS3, ADAMTS6, ADAMTS7, ADAMTS7P1, ADAMTS7P4, ADAMTSL2, ADAMTSL4, ADAMTSL5, ADAP1, ADAP2, ADAR, ADARB1, ADAT1, ADAT2, ADAT3, ADCK1,
ADCK2, ADCK5, ADCY3, ADCY4, ADCY7, ADCY9, ADD1, ADD3, ADD3-AS1, ADGRA2, ADGRA3, ADGRB2, ADGRB3, ADGRE1, ADGRE2, ADGRE3, ADGRE5, ADGRF3, ADGRG1, ADGRG5, ADGRG6, ADGRL1, ADGRL1-AS1, ADGRL3, ADGRV1,
ADH5, ADHFE1, ADI1, ADIPOR1, ADIPOR2, ADISSP, ADK, ADM2, ADNP, ADNP-AS1, ADNP2, ADO, ADORA1, ADORA2A, ADORA2A-AS1, ADORA2B, ADPGK, ADPRH, ADPRM, ADPRS, ADRA1D, ADRA2A, ADRA2B, ADRB1, ADRM1,
ADSL, ADSS1, ADSS2, AEBP1, AEBP2, AEN, AF111167.1, AF111169.2, AF129075.2, AF129408.1, AF131216.4, AF213884.3, AFAP1, AFDN, AFF1, AFF2, AFF3, AFF4, AFF4-DT, AFG1L, AFG2A, AFG2B, AFG3L1P, AFG3L2, AFMID,
AFTPH, AGA, AGAP2, AGAP3, AGBL2, AGBL3, AGBL5, AGBL5-AS1, AGFG1, AGFG2, AGGF1, AGK, AGK-DT, AGL, AGO1, AGO2, AGO3, AGO4, AGPAT1, AGPAT2, AGPAT3, AGPAT4, AGPAT5, AGPS, AGPS-DT,
AGRN, AGTPBP1, AGTRAP, AHCTF1, AHCY, AHCYL1, AHCYL2, AHDC1, AHI1, AHI1-DT, AHR, AHSA1, AHSA2P, AIDA, AIF1, AIF1L, AIFM1, AIG1, AIMP1, AIMP2, AIP, AIRIM, AJUBA, AK2, AK3,
AK5, AK6, AK7, AK8, AK9, AKAP1, AKAP1-DT, AKAP10, AKAP11, AKAP12, AKAP13, AKAP17A, AKAP2, AKAP3, AKAP5, AKAP7, AKAP8, AKAP8L, AKAP9, AKIP1, AKIRIN1, AKNA, AKR1A1, AKR1B1, AKR1C3,
AKR1D1, AKR1E2, AKR7A2, AKT1, AKT1S1, AKT2, AKT3, AKTIP, AL008635.1, AL009181.1, AL020996.1, AL020997.2, AL021878.2, AL022157.1, AL022313.2, AL023803.3, AL023806.1, AL023881.1, AL024474.2, AL031432.3, AL031665.2, AL031710.2, AL031733.2, AL031848.2, AL033528.2,
AL034428.1, AL034548.1, AL035420.3, AL035427.1, AL035701.1, AL049597.2, AL049780.2, AL049796.1, AL080276.2, AL109614.1, AL109945.1, AL117332.1, AL117379.1, AL118558.3, AL121820.2, AL121845.4, AL121906.1, AL121944.1, AL121985.1, AL132857.1, AL133268.3, AL133299.1, AL133346.1, AL133396.2, AL133551.1,
AL135905.1, AL135923.1, AL136131.3, AL136172.1, AL136181.1, AL136301.1, AL136307.1, AL136309.4, AL136368.1, AL136982.7, AL137009.1, AL137060.3, AL137779.1, AL137802.2, AL137856.1, AL138762.1, AL138767.1, AL138831.1, AL138831.2, AL138899.1, AL138963.4, AL138966.2, AL138995.1, AL139035.1, AL139099.4,
AL139120.1, AL139246.1, AL139286.2, AL139288.1, AL139384.2, AL139412.1, AL139424.1, AL139807.1, AL157392.3, AL157813.1, AL157871.2, AL158055.1, AL158151.3, AL158152.2, AL158211.3, AL158817.1, AL158832.1, AL158835.2, AL160291.1, AL160313.1, AL161421.1, AL161668.1, AL161729.2, AL161756.1, AL161772.1,
AL161785.3, AL161938.1, AL162231.2, AL162311.3, AL162497.1, AL162713.1, AL353622.2, AL353708.1, AL353708.3, AL353732.1, AL353771.1, AL353801.3, AL354707.1, AL354813.1, AL354892.1, AL354919.2, AL355001.2, AL355075.4, AL355472.2, AL355482.1, AL355490.2, AL356019.1, AL356441.1, AL356488.2, AL356859.1,
AL357033.1, AL357033.3, AL357054.4, AL357078.1, AL357127.1, AL357314.1, AL358472.4, AL358473.1, AL358781.1, AL358790.1, AL358933.1, AL359182.1, AL359258.2, AL359397.1, AL359710.1, AL359711.2, AL359764.1, AL359878.1, AL359915.1, AL360012.1, AL360182.2, AL365181.1, AL365295.1, AL365436.2, AL390195.1,
AL390816.2, AL390860.1, AL390866.1, AL391069.3, AL391262.1, AL392046.1, AL392172.1, AL442128.2, AL445490.1, AL445645.1, AL449266.1, AL449423.1, AL450344.3, AL450992.1, AL451007.2, AL451085.1, AL512288.1, AL512380.2, AL512598.1, AL512604.3, AL512625.2, AL513211.1, AL513314.1, AL513320.1, AL583722.2,
AL589843.1, AL590714.1, AL590787.1, AL590822.2, AL591222.1, AL591845.1, AL592166.1, AL592295.4, AL592424.1, AL592494.2, AL596094.1, AL606468.1, AL627171.1, AL627230.4, AL645608.1, AL645608.8, AL645924.1, AL645939.4, AL645941.1, AL645941.3, AL662844.4, AL663074.1, AL672277.1, AL691403.2, AL691432.2,
AL731577.2, AL732314.6, ALAD, ALAS1, ALCAM, ALDH16A1, ALDH18A1, ALDH1A2, ALDH1B1, ALDH1L2, ALDH2, ALDH3A1, ALDH3A2, ALDH3B2, ALDH4A1, ALDH5A1, ALDH6A1, ALDH7A1, ALDH9A1, ALDOA, ALDOC, ALG1, ALG10, ALG10B, ALG11,
ALG12, ALG13, ALG14, ALG1L9P, ALG2, ALG3, ALG5, ALG6, ALG8, ALG9, ALK, ALKBH1, ALKBH2, ALKBH3, ALKBH4, ALKBH5, ALKBH6, ALKBH7, ALKBH8, ALMS1, ALOX12B, ALOX15, ALOX5, ALOX5AP, ALOXE3,
ALPK1, ALS2, ALS2CL, ALYREF, AMACR, AMBRA1, AMD1, AMDHD1, AMDHD2, AMER1, AMFR, AMIGO1, AMIGO2, AMIGO3, AMMECR1, AMMECR1L, AMN, AMN1, AMN1-AS1, AMOT, AMOTL1, AMPD2, AMPD3, AMT, AMZ2,
AMZ2P1, ANAPC1, ANAPC10, ANAPC11, ANAPC13, ANAPC15, ANAPC16, ANAPC2, ANAPC4, ANAPC5, ANAPC7, ANG, ANGEL1, ANGEL2, ANGPTL4, ANGPTL6, ANK2, ANK3, ANKAR, ANKDD1A, ANKEF1, ANKFY1, ANKH, ANKHD1, ANKHD1-DT,
ANKHD1-EIF4EBP3, ANKIB1, ANKLE1, ANKLE2, ANKMY1, ANKMY2, ANKRA2, ANKRD10, ANKRD11, ANKRD12, ANKRD13A, ANKRD13B, ANKRD13C, ANKRD13C-DT, ANKRD13D, ANKRD16, ANKRD17, ANKRD17-DT, ANKRD18B, ANKRD19P, ANKRD20A11P, ANKRD20A3P, ANKRD20A5P, ANKRD23, ANKRD24,
ANKRD27, ANKRD28, ANKRD30BL, ANKRD31, ANKRD33B, ANKRD33BP1, ANKRD34A, ANKRD34B, ANKRD34C-AS1, ANKRD35, ANKRD36, ANKRD36B, ANKRD36BP2, ANKRD36C, ANKRD37, ANKRD39, ANKRD40, ANKRD42, ANKRD42-DT, ANKRD44, ANKRD44-AS1, ANKRD46, ANKRD49, ANKRD50, ANKRD52,
ANKRD54, ANKRD6, ANKRD63, ANKRD9, ANKS1A, ANKS3, ANKS6, ANKZF1, ANLN, ANO10, ANO6, ANO8, ANO9, ANP32A, ANP32B, ANP32E, ANPEP, ANTKMT, ANTXR1, ANTXR2, ANXA11, ANXA2, ANXA2R, ANXA2R-AS1, ANXA3,
ANXA4, ANXA5, ANXA6, ANXA7, ANXA9, AOAH, AOPEP, AOX1, AOX2P, AP000282.1, AP000347.2, AP000350.5, AP000547.3, AP000640.1, AP000692.2, AP000757.2, AP000769.2, AP000777.1, AP000781.1, AP000892.1, AP000894.4, AP000911.1, AP000936.1, AP000944.1, AP001046.1,
AP001062.2, AP001107.2, AP001107.3, AP001107.5, AP001160.2, AP001160.3, AP001178.1, AP001267.1, AP001267.2, AP001269.4, AP001372.1, AP001412.1, AP001432.1, AP001437.1, AP001453.1, AP001496.2, AP001625.2, AP001972.4, AP002433.1, AP002478.2, AP002770.1, AP003068.1, AP003119.3, AP003392.4, AP003419.2,
AP003419.3, AP003472.2, AP003680.1, AP004609.3, AP005329.3, AP005482.2, AP006287.2, AP1AR, AP1B1, AP1G1, AP1G2, AP1M1, AP1S1, AP1S2, AP1S3, AP2A1, AP2A2, AP2B1, AP2M1, AP2S1, AP3B1, AP3B2, AP3D1, AP3M1, AP3M2,
AP3S1, AP3S2, AP4B1, AP4E1, AP4M1, AP4S1, AP5B1, AP5M1, AP5S1, AP5Z1, APAF1, APBA1, APBA2, APBA3, APBB1, APBB1IP, APBB2, APBB3, APC, APC2, APEH, APEX1, APEX2, APH1A, APH1B,
API5, APIP, APLF, APLP2, APMAP, APOBEC3B, APOBEC3D, APOBEC3F, APOBEC3G, APOBR, APOL1, APOL2, APOL3, APOL6, APOLD1, APOM, APOO, APOOL, APP, APP-DT, APPBP2, APPL1, APPL2, APRT, APTR,
APTX, AQP11, AQP3, AQP6, AQP7, AQR, AR, ARAF, ARAP1, ARAP2, ARAP2-AS1, ARB2A, ARCN1, AREG, AREL1, ARF1, ARF3, ARF4, ARF5, ARF6, ARFGAP1, ARFGAP2, ARFGAP3, ARFGEF1, ARFGEF1-DT,
ARFGEF2, ARFIP1, ARFIP2, ARFRP1, ARG2, ARGLU1, ARHGAP1, ARHGAP10, ARHGAP11B-DT, ARHGAP12, ARHGAP15, ARHGAP17, ARHGAP18, ARHGAP19, ARHGAP19-SLIT1, ARHGAP20, ARHGAP21, ARHGAP22, ARHGAP23, ARHGAP24, ARHGAP25, ARHGAP26, ARHGAP27, ARHGAP27P1-BPTFP1-KPNA2P3, ARHGAP28,
ARHGAP29, ARHGAP30, ARHGAP31, ARHGAP31-AS1, ARHGAP32, ARHGAP33, ARHGAP4, ARHGAP40, ARHGAP42, ARHGAP42-AS1, ARHGAP45, ARHGAP5, ARHGAP9, ARHGDIA, ARHGDIB, ARHGEF1, ARHGEF16, ARHGEF17, ARHGEF18, ARHGEF19, ARHGEF2, ARHGEF2-AS2, ARHGEF25, ARHGEF26, ARHGEF26-AS1,
ARHGEF28, ARHGEF3, ARHGEF33, ARHGEF37, ARHGEF39, ARHGEF4, ARHGEF40, ARHGEF6, ARHGEF7, ARHGEF9, ARID1A, ARID1B, ARID2, ARID3A, ARID3B, ARID3C, ARID4A, ARID4B, ARID5A, ARID5B, ARIH1, ARIH2, ARIH2OS, ARK2C, ARK2N,
ARL1, ARL10, ARL11, ARL13B, ARL15, ARL16, ARL17B, ARL2, ARL2-SNX15, ARL2BP, ARL3, ARL4A, ARL4C, ARL4D, ARL5A, ARL5B, ARL5C, ARL6, ARL6IP1, ARL6IP4, ARL6IP5, ARL6IP6, ARL8A, ARL8B, ARMC1,
ARMC10, ARMC12, ARMC2, ARMC3, ARMC5, ARMC6, ARMC7, ARMC8, ARMC9, ARMCX1, ARMCX2, ARMCX3, ARMCX4, ARMCX5, ARMCX5-GPRASP2, ARMCX6, ARMH1, ARMH3, ARMH4, ARNT, ARPC1A, ARPC1B, ARPC2, ARPC3, ARPC4,
ARPC4-TTLL3, ARPC5, ARPC5L, ARPIN, ARPIN-AP3S2, ARPP19, ARPP21, ARRB1, ARRB2, ARRDC1, ARRDC1-AS1, ARRDC2, ARRDC3, ARRDC3-AS1, ARRDC4, ARSA, ARSD, ARSG, ARSJ, ARSK, ARSL, ART5, ARV1, ARVCF, ARX,
AS3MT, ASAH1, ASAH2B, ASAP2, ASAP3, ASB1, ASB13, ASB15-AS1, ASB16-AS1, ASB6, ASB7, ASB8, ASB9, ASCC1, ASCC2, ASCC3, ASF1A, ASF1B, ASGR1, ASH1L, ASH2L, ASIC1, ASIC3, ASIC4, ASL,
ASNS, ASNSD1, ASPDH, ASPH, ASPHD1, ASPHD2, ASPSCR1, ASRGL1, ASTE1, ASTL, ASTN2, ASXL1, ASXL2, ASXL3, ATAD1, ATAD2, ATAD2B, ATAD3A, ATAD3B, ATAD5, ATAT1, ATE1, ATF1, ATF2, ATF3,
ATF4, ATF5, ATF6, ATF6-DT, ATF6B, ATF7, ATF7-NPFF, ATF7IP, ATF7IP2, ATG10, ATG101, ATG12, ATG13, ATG14, ATG16L1, ATG16L2, ATG2A, ATG2B, ATG3, ATG4A, ATG4B, ATG4C, ATG4D, ATG5, ATG7,
ATG9A, ATG9B, ATIC, ATL1, ATL2, ATL3, ATM, ATMIN, ATN1, ATOSA, ATOSB, ATOX1, ATP10A, ATP10D, ATP11A, ATP11B, ATP11C, ATP13A1, ATP13A2, ATP13A3, ATP13A4, ATP1A1, ATP1A1-AS1, ATP1A3, ATP1B2,
ATP1B3, ATP23, ATP2A1, ATP2A1-AS1, ATP2A2, ATP2A3, ATP2B1, ATP2B1-AS1, ATP2B4, ATP2C1, ATP5F1A, ATP5F1B, ATP5F1C, ATP5F1D, ATP5F1E, ATP5IF1, ATP5MC1, ATP5MC2, ATP5MC3, ATP5ME, ATP5MF, ATP5MF-PTCD1, ATP5MG, ATP5MJ, ATP5MK,
ATP5PB, ATP5PD, ATP5PF, ATP5PO, ATP6AP1, ATP6AP1-DT, ATP6AP2, ATP6V0A1, ATP6V0A2, ATP6V0B, ATP6V0C, ATP6V0CP3, ATP6V0D1, ATP6V0D1-DT, ATP6V0E1, ATP6V0E2, ATP6V0E2-AS1, ATP6V1A, ATP6V1B1-AS1, ATP6V1B2, ATP6V1C1, ATP6V1D, ATP6V1E1, ATP6V1E2, ATP6V1F,
ATP6V1G1, ATP6V1G2, ATP6V1G2-DDX39B, ATP6V1H, ATP7A, ATP7B, ATP8A1, ATP8B1-AS1, ATP8B2, ATP8B3, ATP9B, ATPAF1, ATPAF2, ATPSCKMT, ATR, ATRAID, ATRN, ATRX, ATXN1, ATXN10, ATXN1L, ATXN2, ATXN2-AS, ATXN2L, ATXN3,
ATXN7, ATXN7L1, ATXN7L2, ATXN7L3, ATXN7L3-AS1, ATXN7L3B, AUH, AUNIP, AUP1, AURKA, AURKAIP1, AURKB, AUTS2, AVEN, AVL9, AVPI1, AVPR1A, AVPR1B, AVPR1B-DT, AXDND1, AXIN1, AXIN2, AZI2, AZIN1, AZIN2,
B2M, B3GALNT1, B3GALNT2, B3GALT4, B3GALT6, B3GALT9, B3GAT3, B3GLCT, B3GNT2, B3GNT4, B3GNT5, B3GNT8, B4GALNT1, B4GALNT3, B4GALT1, B4GALT1-AS1, B4GALT3, B4GALT4, B4GALT5, B4GALT6, B4GALT7, B4GAT1, B4GAT1-DT, B9D1, B9D2,
BAALC, BABAM1, BABAM2, BACC1, BACH2, BAD, BAG1, BAG2, BAG3, BAG4, BAG5, BAG6, BAHCC1, BAHD1, BAIAP2, BAIAP2-DT, BAIAP2L1, BAIAP3, BAK1, BAMBI, BANF1, BANK1, BANP, BAP1, BARD1,
BARHL1, BASP1, BASP1-AS1, BATF, BATF3, BAX, BAZ1A, BAZ1A-AS1, BAZ1B, BAZ2A, BAZ2B, BBC3, BBIP1, BBLN, BBOF1, BBS1, BBS10, BBS12, BBS2, BBS4, BBS5, BBS7, BBS7-DT, BBS9, BBX,
BCAP31, BCAR3, BCAS2, BCAS3, BCAS4, BCAT1, BCAT2, BCCIP, BCDIN3D, BCDIN3D-AS1, BCKDHA, BCKDHB, BCKDK, BCL10, BCL11A, BCL11B, BCL2, BCL2L1, BCL2L11, BCL2L12, BCL2L13, BCL2L2, BCL2L2-PABPN1, BCL3, BCL6,
BCL6B, BCL7A, BCL7B, BCL7C, BCL9, BCL9L, BCLAF1, BCOR, BCORL1, BCR, BCRP2, BCRP8, BCS1L, BDH1, BDH2, BDNF-AS, BDP1, BECN1, BEND3, BEND4, BEND5, BEND6, BET1, BET1L, BEX2,
BEX3, BEX4, BFAR, BFSP1, BFSP2, BHLHE40-AS1, BICD1, BICD2, BICDL1, BICDL2, BICRA, BICRA-AS2, BICRAL, BID, BIK, BIN1, BIN2, BIN3, BIRC2, BIRC3, BIRC5, BIRC6, BISPR, BIVM, BKGD,
BLCAP, BLM, BLMH, BLOC1S1, BLOC1S2, BLOC1S3, BLOC1S5, BLOC1S5-TXNDC5, BLOC1S6, BLTP1, BLTP2, BLTP3A, BLTP3B, BLTP3B-DT, BLVRA, BLVRB, BLZF1, BMAL1, BMF, BMI1, BMP1, BMP2K, BMP2K-DT, BMP4, BMP6,
BMP7, BMP8A, BMP8B, BMPR1A, BMPR1B, BMPR2, BMS1, BMS1P1, BMS1P4, BMS1P4-AGAP5, BNIP1, BNIP2, BNIP3, BNIP3L, BNIP3P11, BNIP3P39, BOC, BOD1, BOD1L1, BOLA1, BOLA2B, BOLA3, BOLA3-DT, BOLL, BOP1,
BORA, BORCS5, BORCS7, BORCS8, BPGM, BPHL, BPNT1, BPNT2, BPTF, BRAF, BRAP, BRAT1, BRCA1, BRCA2, BRCC3, BRD1, BRD10, BRD2, BRD3, BRD3OS, BRD4, BRD7, BRD8, BRD9, BRD9P1,
BRF1, BRF2, BRI3, BRI3BP, BRIP1, BRIX1, BRK1, BRME1, BRMS1, BRMS1L, BROX, BRPF1, BRPF3, BRSK1, BRSK2, BRWD1, BRWD3, BSCL2, BSDC1, BSG, BSN, BSN-DT, BST1, BST2, BSX,
BTBD1, BTBD10, BTBD19, BTBD2, BTBD3, BTBD6, BTBD7, BTBD8, BTBD9, BTD, BTF3, BTF3L4, BTG1, BTG2, BTG2-DT, BTG3, BTG4, BTK, BTLA, BTN2A1, BTN2A2, BTN3A1, BTN3A2, BTN3A3, BTNL12P,
BTNL9, BTRC, BUB1, BUB1B, BUB3, BUD13, BUD13-DT, BUD23, BUD31, BX005266.1, BX284668.6, BX323046.1, BYSL, BZW1, BZW2, C10orf143, C10orf53, C10orf88, C10orf88B, C10orf95-AS1, C11orf24, C11orf58, C11orf65, C11orf68, C11orf71,
C11orf91, C11orf96, C11orf98, C12orf42, C12orf43, C12orf57, C12orf60, C12orf75, C12orf76, C14orf119, C14orf93, C15orf40, C15orf61, C15orf62, C16orf46, C16orf54, C16orf86, C16orf95, C16orf95-DT, C17orf100, C17orf107, C17orf113, C17orf114, C17orf58, C17orf67,
C17orf75, C18orf32, C18orf54, C19orf12, C19orf25, C19orf38, C19orf44, C19orf47, C19orf48P, C19orf53, C19orf73, C1D, C1GALT1, C1GALT1C1, C1GALT1C1L, C1orf105, C1orf122, C1orf159, C1orf174, C1orf21, C1orf21-DT, C1orf216, C1orf220, C1orf35, C1orf50,
C1orf52, C1orf53, C1orf56, C1orf74, C1QBP, C1QL4, C1QTNF1, C1QTNF5, C1QTNF6, C1R, C1RL, C1RL-AS1, C2, C20orf96, C21orf58, C21orf91, C22orf23, C22orf39, C22orf46P, C2CD2, C2CD2L, C2CD3, C2CD4A, C2CD4B, C2CD5,
C2orf15, C2orf42, C2orf48, C2orf68, C2orf69, C2orf76, C2orf92, C3orf18, C3orf38, C3orf52, C3orf62, C3orf70, C3orf80, C4orf33, C4orf36, C4orf46, C5, C5orf15, C5orf22, C5orf24, C5orf34, C5orf47, C5orf52, C5orf63, C6orf120,
C6orf136, C6orf47, C6orf52, C6orf62, C6orf89, C7orf25, C7orf57, C8G, C8orf33, C8orf44, C8orf58, C8orf76, C8orf82, C8orf88, C9, C9orf163, C9orf40, C9orf43, C9orf47, C9orf72, C9orf78, C9orf85, CA11, CA12, CA13,
CA2, CA5B, CA5BP1, CA9, CAAP1, CAB39, CAB39L, CABIN1, CABLES1, CABLES2, CABP1, CABP1-DT, CABYR, CACFD1, CACHD1, CACNA1G, CACNA1H, CACNA2D2, CACNA2D4, CACNB1, CACNB2, CACNB3, CACNG2, CACTIN, CACUL1,
CACYBP, CAD, CADM1, CADM2, CADM4, CAGE1, CALCB, CALCOCO1, CALCOCO2, CALHM2, CALHM6, CALM1, CALM2, CALM3, CALML4, CALN1, CALR, CALR3, CALU, CALY, CAMK1, CAMK1D, CAMK2D, CAMK2G, CAMK2N1,
CAMK4, CAMKK1, CAMKK2, CAMKMT, CAMKV, CAMLG, CAMSAP1, CAMSAP2, CAMSAP3, CAMTA1, CAMTA2, CAND1, CAND2, CANT1, CANX, CAP1, CAP1P2, CAPG, CAPN1, CAPN1-AS1, CAPN10, CAPN10-DT, CAPN12, CAPN14, CAPN15,
CAPN5, CAPN7, CAPNS1, CAPRIN1, CAPRIN2, CAPS2, CAPZA1, CAPZA2, CAPZB, CARD11, CARD16, CARD19, CARD8, CARD8-AS1, CARF, CARHSP1, CARHSP1-DT, CARM1, CARMIL1, CARMIL2, CARMIL3, CARNMT1, CARS1, CARS2, CASC11,
CASC2, CASC3, CASD1, CASK, CASKIN2, CASP10, CASP2, CASP3, CASP4, CASP6, CASP7, CASP8, CASP8AP2, CASP9, CASS4, CAST, CASTOR1, CASTOR2, CASTOR3P, CASZ1, CAT, CATIP-AS1, CATSPER2P1, CATSPERD, CATSPERE,
CATSPERG, CAV1, CBFA2T2, CBFB, CBL, CBLB, CBLL1, CBLL1-AS1, CBLN1, CBLN3, CBR1, CBR3-AS1, CBR4, CBX1, CBX2, CBX3, CBX3P2, CBX4, CBX5, CBX6, CBX7, CBX8, CBY1, CC2D1A, CC2D1B,
CC2D2B, CCAR1, CCAR2, CCDC102A, CCDC102B, CCDC106, CCDC107, CCDC110, CCDC112, CCDC117, CCDC12, CCDC120, CCDC121, CCDC122, CCDC124, CCDC125, CCDC126, CCDC127, CCDC13, CCDC134, CCDC136, CCDC137, CCDC137P1, CCDC137P2, CCDC138,
CCDC14, CCDC141, CCDC142, CCDC144CP, CCDC146, CCDC148, CCDC15, CCDC150, CCDC152, CCDC157, CCDC159, CCDC162P, CCDC163, CCDC169, CCDC169-SOHLH2, CCDC170, CCDC171, CCDC174, CCDC175, CCDC177, CCDC18, CCDC181, CCDC183, CCDC184, CCDC191,
CCDC194, CCDC22, CCDC24, CCDC25, CCDC28A, CCDC28A-AS1, CCDC28B, CCDC3, CCDC30, CCDC32, CCDC34, CCDC38, CCDC39-AS1, CCDC40, CCDC42, CCDC43, CCDC47, CCDC51, CCDC57, CCDC59, CCDC6, CCDC61, CCDC62, CCDC63, CCDC66,
CCDC69, CCDC7, CCDC71, CCDC71L, CCDC74A, CCDC77, CCDC78, CCDC82, CCDC83, CCDC85A, CCDC85C, CCDC86, CCDC87, CCDC88A, CCDC88B, CCDC88C, CCDC88C-DT, CCDC9, CCDC90B, CCDC91, CCDC92, CCDC92B, CCDC97, CCDC9B, CCHCR1,
CCL17, CCL27, CCM2, CCN3, CCNA2, CCNB1, CCNB1IP1, CCNB2, CCNB3, CCNC, CCND1, CCND2, CCND3, CCNDBP1, CCNE1, CCNE2, CCNF, CCNG1, CCNG2, CCNH, CCNI, CCNI2, CCNJ, CCNJL, CCNK,
CCNL1, CCNL2, CCNO, CCNO-DT, CCNQ, CCNT1, CCNT2, CCNY, CCNYL1, CCP110, CCPG1, CCR5AS, CCR9, CCRL2, CCS, CCSAP, CCSER1, CCSER2, CCT2, CCT4, CCT5, CCT6A, CCT6B, CCT6P1, CCT6P3,
CCT7, CCT8, CCZ1, CCZ1B, CCZ1P1, CD101-AS1, CD109, CD109-AS1, CD164, CD1B, CD1C, CD1E, CD2, CD200, CD247, CD248, CD27, CD27-AS1, CD274, CD28, CD2AP, CD2BP2, CD300A, CD300LG, CD302,
CD320, CD37, CD38, CD3D, CD3E, CD3G, CD4, CD44, CD46, CD46P1, CD47, CD5, CD52, CD53, CD55, CD58, CD59, CD6, CD63, CD63-AS1, CD7, CD72, CD74, CD79A, CD79B,
CD80, CD81, CD81-AS1, CD82, CD83, CD84, CD8A, CD8B2, CD9, CD93, CD96, CD99, CD99L2, CD99P1, CDADC1, CDAN1, CDC123, CDC14A, CDC14B, CDC16, CDC20, CDC20-DT, CDC20B, CDC25A, CDC25B,
CDC25C, CDC26, CDC27, CDC34, CDC37, CDC37L1, CDC37L1-DT, CDC40, CDC42, CDC42BPA, CDC42BPG, CDC42EP2, CDC42EP3, CDC42EP4, CDC42SE1, CDC42SE2, CDC45, CDC50A, CDC5L, CDC6, CDC7, CDC73, CDCA2, CDCA3, CDCA4,
CDCA5, CDCA7, CDCA7L, CDCA8, CDH1, CDH13-AS2, CDH15, CDH17, CDH2, CDH23, CDH24, CDHR1, CDHR2, CDHR3, CDIN1, CDIP1, CDIPT, CDIPTOSP, CDK1, CDK10, CDK11A, CDK11B, CDK12, CDK13, CDK14,
CDK16, CDK17, CDK18, CDK19, CDK2, CDK20, CDK2AP1, CDK2AP2, CDK4, CDK5, CDK5R1, CDK5RAP1, CDK5RAP2, CDK5RAP3, CDK6, CDK6-AS1, CDK7, CDK8, CDK9, CDKAL1, CDKL1, CDKL2, CDKL3, CDKL5, CDKN1A,
CDKN1B, CDKN1C, CDKN2A, CDKN2AIP, CDKN2B-AS1, CDKN2C, CDKN2D, CDKN3, CDNF, CDON, CDPF1, CDR2, CDR2-DT, CDR2L, CDRT15P3, CDS1, CDS2, CDT1, CDV3, CDYL, CDYL-AS1, CDYL2, CEACAM1, CEACAM7, CEBPB,
CEBPB-AS1, CEBPE, CEBPG, CEBPZ, CECR2, CECR3, CELF1, CELF2, CELF5, CELF6, CELSR2, CEMIP2, CEMP1, CENATAC, CEND1, CENPA, CENPB, CENPBD1P, CENPC, CENPE, CENPF, CENPH, CENPI, CENPK, CENPL
